regulation of calcidiol 1-monooxygenase activity
Homo sapiens, Harmonizome dataset GO Biological Process Annotations 2025

Any process that modulates the rate, frequency or extent of calcidiol 1-monooxygenase activity. Calcidiol 1-monooxygenase activity is catalysis of the reaction: calcidiol + NADPH + H+ + O2 = calcitriol + NADP+ + H2O. (Gene Ontology, GO_0060558)

Link: http://amigo.geneontology.org/amigo/term/GO:0060558
Set type: biological process
Association: gene-biological process associations from curated gene annotations
Measurement: association by literature curation

Genes (7):
TNF, VDR, GFI1, NFKB1, IL1B, CYP27B1, IFNG
